ATPase coupled ion transmembrane transporter activity
Homo sapiens, miEAA, miRPathDB GO Molecular function mature

microRNAs (3):
hsa-miR-1-3p, hsa-miR-100-5p, hsa-miR-5091
